# MP_MALLORY_BODIES

Organism: Mus musculus
Source: MSigDB 2026.2.Mm, Mammalian Phenotype Ontology

stereotypical manifestations of hepatocyte injury that present as cytoplasmic inclusion bodies consisting of intermediate filament components (e.g., modified cytokeratins, chaperones and protein degradation machinery)

Members (5):
Bccip Kif12 Krt18 Lgals3 Pmm2

Exact source: MP:0014045
